GO term: transmembrane transport
Species: Gallus gallus
Database: Gene Ontology annotations
Description: The process in which a solute is transported across a lipid bilayer, from one side of a membrane to the other.
Identifier: GO:0055085
Synonyms: membrane transport
Parent terms: is a transport; is a cellular process
Child terms with annotated genes: amino acid transmembrane transport (60); xenobiotic transmembrane transport (5); nitrate transmembrane transport (1); nucleotide-sugar transmembrane transport (13); polyol transmembrane transport (7); carbohydrate transmembrane transport (35); monoatomic ion transmembrane transport (638); vacuolar transmembrane transport (11); carbon dioxide transmembrane transport (4); phosphate ion transmembrane transport (9); borate transmembrane transport (1); vitamin transmembrane transport (14); oligopeptide transmembrane transport (11); RNA import into mitochondrion (3); alkanesulfonate transmembrane transport (4); sodium-independent organic anion transport (11); azole transmembrane transport (8); xenobiotic export from cell (8); cytosol to endoplasmic reticulum transport (5); sodium-dependent organic cation transport (1); protein transmembrane transport (42); urea transmembrane transport (5); ammonium transmembrane transport (8); methylammonium transmembrane transport (2); purine-containing compound transmembrane transport (22); pyrimidine-containing compound transmembrane transport (10); hydrogen peroxide transmembrane transport (3); plasma membrane selenite transport (1); import across plasma membrane (119); export across plasma membrane (35); cytosol to Golgi apparatus transport (4); nucleoside transmembrane transport (6); nucleotide transmembrane transport (18); S-adenosyl-L-methionine transmembrane transport (1); polyamine transmembrane transport (6); sulfate transmembrane transport (14); carnitine transmembrane transport (7); O-acyl-L-carnitine transmembrane transport (2); carboxylic acid transmembrane transport (89); mitochondrial transmembrane transport (32)
Aspect: biological process
Further genes annotated only to more specific terms: 516
Evidence codes: IBA biological aspect of ancestor; IEA electronic annotation

Genes annotated directly: involved in, IEA (428):
A0A3Q2UC75 A0A8V0X2M8 A0A8V0X5D3 A0A8V0X7R9 A0A8V0XEZ3 A0A8V0XSJ3 A0A8V0Y7P1 A0A8V0Y8D1 A0A8V0YZ36 A0A8V0Z2H4 A0A8V0ZC85 A0A8V0ZCX9 A0A8V0ZJZ3 A0A8V0ZSH6 A0A8V0ZVR1 A0A8V1A3E0 ABCA1 ABCA12 ABCA13 ABCA2 ABCA3 ABCA4 ABCA5 ABCA7 ABCA8
ABCA9 ABCB1 ABCB10 ABCB1LA ABCC1 ABCC4 ABCC9 ABCD2 ABCD3 ABCD4 AQP1 AQP10 AQP11 AQP12A AQP2 AQP3 AQP4 AQP5 AQP7 AQP8 AQP9 ATP13A3 ATP8B1 BCL2 BCL2L1
BCL2L10 BOK C6 C8A C8B C8G CACNA1A CACNA1B CACNA1C CACNA1D CACNA1E CACNA1F CACNA1G CACNA1H CACNA1I CACNA1S CALHM1 CALHM3 CALHM6 CATSPER4 CDH17 CFTR CGTL CLCN1 CLCN2
CLCN3 CLCN4 CLCN5 CLCN6 CLCN7 CLCNKB CNGA1 CNGA2 CNGA3 CNGA4 CNNM1 CNNM2 CNNM4 COX16 CYB561A3 CYB561D2 CYBRD1 DFNA5 DFNB59 FLVCR2 GJA1 GJA10 GJA3 GJA4 GJA5
GJA8 GJA9 GJB2 GJB5 GJB6 GJC2 GJC3 GJD4 GPR155 HCN1 HCN2 HCN3 HCN4 HTR3A HVCN1 ITPR1 ITPR2 ITPR3 KCNA1 KCNA10 KCNA2 KCNA3 KCNA4 KCNA6 KCNAB1
KCNB1 KCNB2 KCNC1 KCNC2 KCNC4 KCND2 KCND3 KCNF1 KCNG1 KCNG2 KCNG3 KCNG4 KCNH1 KCNH2 KCNH5 KCNH6 KCNH7 KCNH8 KCNMA1 KCNQ1 KCNQ2 KCNQ3 KCNQ4 KCNQ5 KCNS1
KCNS2 KCNS3 KCNU1 KCNV1 KCNV2 LACAAT2L LOC100857335 LOC100859230 LOC100859549 LOC101748084 LOC101748756 LOC101750948 LOC101751878 LOC107049146 LOC107055327 LOC107056693 LOC112530906 LOC121108872 LOC395944 LOC416086 LOC417937 LOC418298 LOC421108 LOC421965 LOC422276
LOC428094 LOC428335 LOC428702 LOC769554 LRP6 LRRC8C LRRC8D MCL1 MFSD1 MFSD10 MFSD14A MFSD4B MFSD7 MFSD8 MFSD9 MIP MPEG1 MPV17 NALCN OCA2 PANX2 PANX3 PKD2L1 PRF1 RALBP1
RHAG RYR2 RYR3 SCN11A SCN1A SCN2A SCN3A SCN4A SCN5A SCN8A SCN9A SFXN1 SFXN2 SFXN3 SFXN4 SFXN5 SLC12A1 SLC12A2 SLC12A3 SLC12A4 SLC12A5 SLC12A7 SLC12A8 SLC12A9 SLC13A1
SLC13A2 SLC13A3 SLC15A1 SLC15A2 SLC15A4 SLC15A5 SLC16A10 SLC16A12 SLC16A13 SLC16A14 SLC16A2 SLC16A3 SLC16A4 SLC16A5 SLC16A6 SLC16A7 SLC16A8 SLC16A9 SLC17A5 SLC17A6 SLC17A8 SLC17A9 SLC18A2 SLC18A3 SLC18B1
SLC19A2 SLC22A13 SLC22A13L SLC22A15 SLC22A15L SLC22A18 SLC22A2 SLC22A23 SLC22A31 SLC22A4 SLC22A5 SLC22A7 SLC23A1 SLC23A2 SLC23A3 SLC24A1 SLC24A2 SLC24A3 SLC24A4 SLC24A5 SLC25A1 SLC25A12 SLC25A13 SLC25A14 SLC25A16
SLC25A19 SLC25A22 SLC25A24 SLC25A25 SLC25A26 SLC25A29 SLC25A30 SLC25A36 SLC25A37 SLC25A4 SLC25A40 SLC25A42 SLC25A43 SLC25A47 SLC25A48 SLC25A5 SLC25A6 SLC26A1 SLC26A11 SLC26A2 SLC26A3 SLC26A4 SLC26A5 SLC26A6 SLC26A7
SLC26A8 SLC26A9 SLC29A4 SLC2A1 SLC2A11 SLC2A11L1 SLC2A11L4 SLC2A11L5 SLC2A12 SLC2A14 SLC2A2 SLC2A5 SLC2A8 SLC2A9 SLC2A9L SLC30A1 SLC30A10 SLC30A2 SLC30A3 SLC30A4 SLC30A5 SLC30A6 SLC30A7 SLC30A8 SLC30A9
SLC35B1 SLC35B4 SLC35F1 SLC35F2 SLC35F6 SLC37A1 SLC37A3 SLC37A4 SLC39A10 SLC39A11 SLC39A12 SLC39A13 SLC39A3 SLC39A5 SLC39A6 SLC39A8 SLC39A9 SLC40A1 SLC43A2 SLC45A1 SLC45A2 SLC45A3 SLC45A4 SLC46A3 SLC47A1
SLC47A2 SLC4A4 SLC51A SLC51AL SLC5A1 SLC5A10 SLC5A11 SLC5A12 SLC5A3 SLC5A5 SLC5A6 SLC5A7 SLC5A8 SLC5A9 SLC7A1 SLC7A10 SLC7A11 SLC7A13 SLC7A14 SLC7A2 SLC7A3 SLC7A4 SLC7A5 SLC7A6 SLC7A7
SLC7A9 SLC8A1 SLC8A2 SLC8B1 SLC9A1 SLC9A2 SLC9A3 SLC9A4 SLC9A5 SLC9A6 SLC9A7 SLC9A8 SLC9A9 SLCO1A2 SLCO1B1 SLCO1B3 SLCO1C1 SLCO2A1 SLCO2B1 SLCO3A1 SLCO4A1 SLCO4C1 SLCO5A1 SPNS2 SPNS3
SV2A SV2B SV2C SVOP SVOPL TAP2 TATDN3 TMCO3 TMEM184A TMEM184B TMEM184C TOMM40L TPCN2 TPCN3 TPTE TRPA1 TRPC4 TRPC5 TRPM1 TRPM2 TRPM3 TRPV1 TRPV4 TRPV6 UCP3
VDAC1 VDAC2 VDAC3

Genes annotated directly: involved in, IBA (24):
ABCG1, ABCG2, ABCG4, ABCG5, ABCG8, ATP13A1, LOC121106450, MFSD2A, MFSD2B, SLC35A5, SLC35D3, SLC35E1, SLC35E2B, SLC35E3, SLC35E4, SLC4A1, SLC4A10, SLC4A11, SLC4A2, SLC4A3, SLC4A5, SLC4A7, SLC4A8, SLC4A9

Genes annotated directly: involved in, IEA; IBA (32):
- SLC9B2 (solute carrier family 9 member B2)
- ABCB6 (ATP binding cassette subfamily B member 6)
- LOC121108808 (solute carrier family 22 member 6-A-like)
- SLC35B3 (solute carrier family 35 member B3)
- SLC25A32 (solute carrier family 25 member 32)
- ABCB9 (ATP binding cassette subfamily B member 9)
- ABCC10 (ATP binding cassette subfamily C member 10)
- SLC44A3 (solute carrier family 44 member 3)
- SLC35B2 (solute carrier family 35 member B2)
- DDO (D-aspartate oxidase)
- LOC121106434 (thymic stromal cotransporter homolog)
- SLC22A3 (solute carrier family 22 member 3)
- SLC44A1 (solute carrier family 44 (choline transporter), member 1)
- SLC13A5 (solute carrier family 13 member 5)
- SLC46A1 (solute carrier family 46 member 1)
- ABCC3 (ATP binding cassette subfamily C member 3)
- ABCB7 (ATP binding cassette subfamily B member 7)
- ABCC13 (ATP-binding cassette, sub-family C (CFTR/MRP), member 13)
- ABCB11 (ATP binding cassette subfamily B member 11)
- SLC44A5 (solute carrier family 44 member 5)
- ABCB5 (ATP binding cassette subfamily B member 5)
- SLC2A6 (solute carrier family 2 member 6)
- SLC2A13 (solute carrier family 2 member 13)
- ABCC2 (ATP binding cassette subfamily C member 2)
- ABCC6 (ATP binding cassette subfamily C member 6)
- ABCC5 (ATP binding cassette subfamily C member 5)
- ABCB8 (ATP binding cassette subfamily B member 8)
- ABCC8 (ATP binding cassette subfamily C member 8)
- TAP1 (transporter 1, ATP binding cassette subfamily B member, MHCB region)
- SLC22A1 (solute carrier family 22 member 1)
- LOC107049971 (solute carrier family 22 member 6-like)
- SLC13A4 (solute carrier family 13 member 4)
